symbiont-mediated killing of host cell
Candida albicans SC5314, Gene Ontology annotations

A process mediated by a symbiont that results in the death of a cell in the host organism. The host is defined as the larger of the organisms involved in a symbiotic interaction.

Identifier: GO:0001907
Synonyms: killing by symbiont of host cells
Parent terms: is a killing of cells of another organism; is a biological process involved in interaction with host
Child terms with annotated genes: symbiont-mediated cytolysis of host cell (4)
Aspect: biological process
Evidence codes: IMP mutant phenotype

Genes annotated directly (1):
- TCA17: acts upstream of or within, IMP PMID:37222596

Further genes annotated to more specific terms (4):
- ECE1 (candidalysin)
- KEX1
- KEX2 (kexin)
- SHE3 (She3p)
